Serum dimethylarginine levels (asymmetric/symetric ratio)
Homo sapiens, Harmonizome dataset GWAS Catalog SNP-Phenotype Associations

Link: https://www.ebi.ac.uk/gwas/search?query=Serum dimethylarginine levels (asymmetric/symetric ratio)
Set type: phenotype
Association: gene-phenotype associations by manual GWAS curation
Measurement: genetic association by data aggregation from genome-wide association and other genetic association studies

Genes (14):
AGXT2, DDAH1, C1GALT1, OFCC1, LINC01122, SLC25A45, SNX29, SLC10A7, ARHGAP25, ZCCHC24, TCF7L2, GPC6, EPC1, SYCP2L
